# arcus senilis

Organism: Mus musculus
Source: Alliance of Genome Resources disease annotations
Evidence codes: IEA electronic annotation

A corneal disease in which there is a deposition of phospholipid and cholesterol in the corneal stroma and anterior sclera.

Associated genes (1):
- Kera (keratocan): implicated via orthology, IEA based on KERA (Hsa)

Identifier: DOID:11342
Synonyms: Arcus Corneae; arcus of cornea; Corneal Arcus
Parent terms: is a corneal degeneration; is a Corneal Opacity
